# beta-alanine biosynthetic process

Organism: Danio rerio
Source: Gene Ontology annotations
Aspect: biological process
Evidence codes: IEA electronic annotation

The chemical reactions and pathways resulting in the formation of beta-alanine (3-aminopropanoic acid), an achiral amino acid and an isomer of alanine. It occurs free (e.g. in brain) and in combination (e.g. in pantothenate) but it is not a constituent of proteins.

Genes annotated directly (1):
- dpydb (dihydropyrimidine dehydrogenase b): involved in, IEA

Identifier: GO:0019483
Synonyms: beta-alanine anabolism; beta-alanine biosynthesis; beta-alanine formation; beta-alanine synthesis
Parent terms: is a amino acid biosynthetic process; is a non-proteinogenic amino acid biosynthetic process
